# CNOT4

Organism: Homo sapiens
Source: miEAA, NPInter mature

microRNAs (159):
hsa-miR-452-3p, hsa-miR-1284, hsa-miR-181b-5p, hsa-miR-645, hsa-miR-320b, hsa-miR-527, hsa-miR-889-3p, hsa-miR-466, hsa-miR-30a-3p, hsa-miR-362-3p, hsa-miR-3133, hsa-miR-22-3p, hsa-miR-454-3p, hsa-miR-320d, hsa-miR-578, hsa-miR-340-3p, hsa-miR-1237-3p, hsa-miR-501-3p, hsa-miR-518a-3p, hsa-miR-511-5p, hsa-miR-197-3p, hsa-miR-297, hsa-miR-665, hsa-miR-181c-3p, hsa-miR-190b-5p,
hsa-miR-548l, hsa-miR-4295, hsa-miR-335-3p, hsa-miR-26a-2-3p, hsa-miR-944, hsa-miR-4328, hsa-miR-1279, hsa-miR-2115-3p, hsa-miR-516b-3p, hsa-miR-20b-3p, hsa-miR-33b-3p, hsa-miR-569, hsa-miR-548t-5p, hsa-miR-138-1-3p, hsa-miR-519a-3p, hsa-miR-182-3p, hsa-miR-1248, hsa-miR-449b-3p, hsa-miR-148b-3p, hsa-miR-20a-3p, hsa-miR-885-3p, hsa-miR-630, hsa-miR-548c-3p, hsa-miR-4311, hsa-miR-338-3p,
hsa-miR-655-3p, hsa-miR-3171, hsa-miR-519b-3p, hsa-miR-935, hsa-miR-4307, hsa-miR-155-3p, hsa-miR-106b-3p, hsa-miR-181d-5p, hsa-miR-4282, hsa-miR-19b-1-5p, hsa-miR-3140-3p, hsa-miR-587, hsa-miR-617, hsa-miR-192-3p, hsa-miR-30d-3p, hsa-miR-656-3p, hsa-miR-26a-1-3p, hsa-miR-92b-3p, hsa-miR-557, hsa-miR-495-3p, hsa-miR-519d-3p, hsa-miR-449c-3p, hsa-miR-513a-3p, hsa-miR-449a, hsa-miR-1825,
hsa-miR-323b-3p, hsa-miR-4303, hsa-miR-526b-3p, hsa-miR-4262, hsa-miR-205-3p, hsa-miR-106a-3p, hsa-miR-1229-3p, hsa-miR-222-3p, hsa-miR-129-2-3p, hsa-miR-214-5p, hsa-miR-548g-3p, hsa-miR-136-3p, hsa-miR-152-3p, hsa-miR-187-3p, hsa-miR-186-3p, hsa-miR-93-3p, hsa-miR-382-5p, hsa-miR-153-3p, hsa-miR-130b-3p, hsa-miR-507, hsa-miR-34a-3p, hsa-miR-4272, hsa-miR-34b-3p, hsa-miR-4275, hsa-miR-137-3p,
hsa-miR-1298-5p, hsa-miR-190a-5p, hsa-miR-148a-3p, hsa-miR-25-3p, hsa-miR-19a-3p, hsa-miR-301a-3p, hsa-miR-1297, hsa-miR-21-3p, hsa-miR-425-3p, hsa-miR-4310, hsa-miR-942-5p, hsa-miR-4306, hsa-miR-223-3p, hsa-miR-301b-3p, hsa-miR-590-3p, hsa-miR-185-3p, hsa-miR-320c, hsa-miR-3168, hsa-miR-548v, hsa-miR-3123, hsa-miR-573, hsa-miR-586, hsa-miR-221-3p, hsa-miR-34c-3p, hsa-miR-26b-3p,
hsa-miR-139-3p, hsa-miR-1276, hsa-miR-940, hsa-miR-367-3p, hsa-miR-92a-1-5p, hsa-miR-130a-3p, hsa-miR-650, hsa-miR-519c-3p, hsa-miR-181a-3p, hsa-miR-448, hsa-miR-5688, hsa-miR-583, hsa-miR-1827, hsa-miR-380-3p, hsa-miR-575, hsa-miR-491-3p, hsa-miR-1304-5p, hsa-miR-323a-3p, hsa-miR-363-3p, hsa-miR-1283, hsa-miR-33a-3p, hsa-miR-32-3p, hsa-miR-4316, hsa-miR-4429, hsa-miR-2053,
hsa-miR-514b-3p, hsa-miR-30e-3p, hsa-miR-513c-5p, hsa-miR-488-3p, hsa-miR-17-3p, hsa-miR-19b-2-5p, hsa-miR-505-3p, hsa-miR-450b-3p, hsa-miR-500b-5p
